Organism: Rattus norvegicus
Source: Rat Genome Database, Mammalian Phenotype annotations

Genes whose perturbation gives this phenotype (1):
- Tshr (thyroid stimulating hormone receptor): PMID:29507327

Phenotype: increased circulating thyroid-stimulating hormone level
greater amount in the blood of the hormone that stimulates the growth and function of the thyroid gland
Identifier: MP:0005122
Parent terms: is a increased circulating pituitary hormone level; is a increased thyroid-stimulating hormone level
